MEF2C (myocyte enhancer factor 2C)
Homo sapiens, ChEA3 tissue library, breast

Content: genes co-expressed with the factor in samples of this tissue

Co-expressed genes (300):
FLI1, MYCT1, WIPF1, DAB2, ICAM2, GIMAP7, AVPR1A, GUCY1B1, SLC9A9, GGTA1P, DUSP22, TSPAN18, LRRC32, MFNG, PRKCB, ARHGAP6, BANK1, MMRN1, MYOM1, MAPRE2, SUCNR1, MARCHF2, BTK, PLEK, FERMT3,
CAVIN2, ZEB2, SELP, TM6SF1, PRKAR2B, NPL, ESAM, TAL1, TSPAN33, MPP1, CELF2, BIN2, TNFSF4, SH3BGRL2, MBNL1, ARHGDIB, LEPROT, PEAR1, TBXAS1, IRAG2, HACD4, F13A1, AL078584.1, GNAZ, PTPN18,
CPNE5, JAM3, NEXN, FAXDC2, B2M, LIMS1, DAPP1, NCF4, GRAP2, BMP6, P2RX1, P2RY12, CXCR2P1, TMEM140, BEX4, GAB3, SPX, GP1BA, GNG11, RP11-1180F24.1, CD226, ACRBP, WHAMMP2, FRMD3, PF4,
ALOX12, LAMP5, TLK1, CMTM5, SNAP23, ENKUR, DNM3, AC007906.1, EFHC2, MPIG6B, GPSM3, FYB1, PPBPP2, ADD3, FCER1G, TIPE2, CLEC1B, C11orf21, NIPSNAP3B, RGS6, HEMGN, CPED1, SLFN14, LY6G6F, PIP4P2,
GPR18, BEND2, ITGB3, PECAM1, TREML1, ZNF438, NFE2, MTRNR2L7, PDE5A, RGS18, RP11-142C4.5, STX7, CFAP161, GLYATL1P1, FAM81B, RP11-578F21.9, CNST, CD84, RRM2P3, GFI1B, GATA1, CCDC175, CETP, ARMC3, MTURN,
MEIS1, PTCRA, HLA-E, PPBP, MORC1, PKHD1L1, CABP5, PIP4K2A, N4BP2L1, SNRPN, PTGS1, GLYATL1P2, TUBB1, MAX, RABGAP1L, PTP4A2P2, IRF2, CARD16, NAT8B, GP6, RP3-370M22.8, SNCA, DDX11L10, RAB37, ANKRD55,
MPL, MLH3, MCTP1, TRPC2, KIF28P, PRKG1, RSU1, ACCSL, MAP3K7CL, RUFY1, ARL15, MNDA, CARD8, HBQ1, EGF, SNN, PROS1, ASS1P1, RGS10, GNG2, MYLK, CMTM2, DDX11L9, ELMO1, LY6G6D,
PARVB, GP9, F8, TRIM40, NRGN, MYZAP, TLR5, PRR29, ZNF271P, LYPLAL1, ANKDD1B, SKAP2, NT5C3A, NT5M, DMTN, RHOBTB1, SAXO6, LGALSL, TPST2, SCGB1C1, NPPA, AC006116.27, GSTA6P, PXT1, ZMYND12,
VN1R110P, XXBAC-BPG32J3.20, DOK2, TCF4, ARL6IP5, GP5, CCT6A3P, TRBV28, GSAP, OST4, GNG8, CLEC12A, GCSAML, SCFD2, ARHGAP18, MCEMP1, VSIG2, TSPAN2, IL16, XK, DDX11L2, TRIM58, SCGB1C2, AGBL5, TRAPPC3L,
GAS2, DAMA-236L13.19, FAM30C, LSMEM1, RAB33A, ADPRH, PF4V1, GAPT, SMIM5, LGALS12, NCBP2L, LY86, EFCAB13, HTR2A, PPP1R2P1, MTFR1L, OR2B2, CX3CR1, BBOF1, AQP10, CDH20, CRBN, CD244, CTD-3214H19.16, CMAHP,
OR2B6, PCGF5, FAM30B, PCMTD1, RP11-142C4.4, LOC100421166, LPAR5, PLEKHA8P1, KIF2A, P2RY1, E2F6P4, PIK3CG, GPR55, ABO, MMD, RAP1B, MFAP3L, NCOA4, ZNF542P, PGBD4P1, RP11-632K20.7, MFSD2B, AKAP19, ITGA9, IL7,
GIMAP4, SH3BGRL, WHAMMP3, RP11-798K23.5, LIPC, PVALB, CCT6A2P, MTMR10, SMIM3, AC093616.4, EMCN, LIMS3, H1-6, GIPC3, TRBV5-4, CTC-435M10.3, H2AC6, RP5-1055C14.6, SMPD4P1, TRBV7-5, ABTB1, FO538757.2, CEP162, DYNLT5, RCBTB2
